L-aspartate N-acetyltransferase activity
Gallus gallus, Gene Ontology annotations

Catalysis of the reaction: L-aspartate + acetyl-CoA = N-acetyl-L-aspartate + CoA + H+.

Identifier: GO:0017188
Synonyms: acetyl-CoA:L-aspartate N-acetyltransferase activity; aspartate N-acetyltransferase activity
Parent terms: is a L-amino-acid N-acetyltransferase activity
Aspect: molecular function
Evidence codes: IBA biological aspect of ancestor; IEA electronic annotation

Genes annotated directly (1):
- NAT8L (N-acetyltransferase 8 like): enables, IEA; IBA
